GO term: deoxyribonuclease I activity
Species: Caenorhabditis elegans
Database: Gene Ontology annotations
Description: Catalysis of the endonucleolytic cleavage of DNA to 5'-phosphodinucleotide and 5'-phosphooligonucleotide end products.
Identifier: GO:0004530
Parent terms: is a DNA endonuclease activity, producing 5'-phosphomonoesters
Aspect: molecular function
Evidence codes: IBA biological aspect of ancestor; IDA direct assay

Genes annotated directly (1):
- dcr-1 (Death-promoting deoxyribonuclease): enables, IDA PMID:20223951; IBA
